Organism: Homo sapiens
Source: Enrichr library CellMarker 2024
Set type: marker genes of a cell type
Resource: http://bio-bigdata.hrbmu.edu.cn/CellMarker/

Genes (9):
- S100A8 (S100 calcium binding protein A8)
- FCN1 (ficolin 1)
- CD36 (CD36 molecule (CD36 blood group))
- CLEC4E (C-type lectin domain family 4 member E)
- S100A9 (S100 calcium binding protein A9)
- VCAN (versican)
- FCER1A (Fc epsilon receptor Ia)
- CD163 (CD163 molecule)
- CD1C (CD1c molecule)

Gene set: Type 3 Dendritic Cell (DC3) Undefined Human
